glycine encephalopathy 2
Xenopus tropicalis, Alliance of Genome Resources disease annotations

A glycine encephalopathy that has material basis in homozygous or compound heterozygous mutation in the AMT gene, which encodes a member of the glycine cleavage system (protein T), on chromosome 3p21.

Identifier: DOID:0061001
Synonyms: GCE2
Parent terms: is a glycine encephalopathy
Evidence codes: IEA electronic annotation

Associated genes (1):
- amt (aminomethyltransferase): implicated via orthology, IEA based on AMT (Hsa)
